# atoh7

Organism: Homo sapiens
Source: Harmonizome dataset GeneRIF Biological Term Annotations
Set type: biological term
Association: gene-biological term associations from literature-supported statements describing functions of genes
Measurement: association by literature curation

atonal homolog 7 (Drosophila). This intronless gene encodes a member of the basic helix-loop-helix family of transcription factors, with similarity to Drosophila atonal gene that controls photoreceptor development. Studies in mice suggest that this gene plays a central role in retinal ganglion cell and optic nerve formation. Mutations in this gene are associated with nonsyndromic congenital retinal nonattachment. [provided by RefSeq, Dec 2011] (NCBI Entrez Gene Database, 220202)

Genes (4):
ATOH7 CARD10 RFTN1 TGFBR3
